Disease: Thrombus
Species: Homo sapiens
Database: DisGeNET, all sources
UMLS: C0087086
Class: Pathologic Function

Score 0.3 or more (46):
- AGT (angiotensinogen)
- SERPINC1 (serpin family C member 1)
- BDKRB2 (bradykinin receptor B2)
- CD2 (CD2 molecule)
- CRP (C-reactive protein)
- CYP2C19 (cytochrome P450 family 2 subfamily C member 19)
- CYP3A5 (cytochrome P450 family 3 subfamily A member 5)
- EPO (erythropoietin)
- F2 (coagulation factor II, thrombin)
- F3 (coagulation factor III, tissue factor)
- F5 (coagulation factor V)
- F9 (coagulation factor IX)
- F10 (coagulation factor X)
- FCGR2A (Fc gamma receptor IIa)
- FGA (fibrinogen alpha chain)
- FLT3 (fms related receptor tyrosine kinase 3)
- FUT4 (fucosyltransferase 4)
- GAS6 (growth arrest specific 6)
- GP1BA (glycoprotein Ib platelet subunit alpha)
- GUCY1A1 (guanylate cyclase 1 soluble subunit alpha 1)
- HGF (hepatocyte growth factor)
- HMOX1 (heme oxygenase 1)
- KLKB1 (kallikrein B1)
- MAS1 (MAS1 proto-oncogene, G protein-coupled receptor)
- P2RY1 (purinergic receptor P2Y1)
- SERPINE1 (serpin family E member 1)
- PDE3A (phosphodiesterase 3A)
- PF4 (platelet factor 4)
- PLAT (plasminogen activator, tissue type)
- PLAU (plasminogen activator, urokinase)
- PODXL (podocalyxin like)
- PROC (protein C, inactivator of coagulation factors Va and VIIIa)
- PROS1 (protein S)
- PTGER3 (prostaglandin E receptor 3)
- PTGS2 (prostaglandin-endoperoxide synthase 2)
- SELP (selectin P)
- THBD (thrombomodulin)
- TNF (tumor necrosis factor)
- TYRO3 (TYRO3 protein tyrosine kinase)
- VWF (von Willebrand factor)
- KLF4 (KLF transcription factor 4)
- MERTK (MER proto-oncogene, tyrosine kinase)
- SIRT1 (sirtuin 1)
- P2RY12 (purinergic receptor P2Y12)
- VKORC1 (vitamin K epoxide reductase complex subunit 1)
- BCRP3 (BCR pseudogene 3)
